Disease: distal myopathy
Species: Xenopus laevis
Database: Alliance of Genome Resources disease annotations
Description: A muscular dystrophy that is characterized by predominant weakness and atrophy beginning in the feet and/or hands.
Identifier: DOID:11720
Synonyms: distal muscle weakness; distal muscular dystrophies; distal muscular dystrophy; distal myopathy, early-onset, autosomal dominant; distal myopathy, late hereditary; distal myopathy, Markesbery Griggs type
Parent terms: is a muscular dystrophy
Child terms with annotated genes: amyotrophic lateral sclerosis type 21 (2); Miyoshi muscular dystrophy (2); GNE myopathy (2); distal myopathy with rimmed vacuoles (1); distal myopathy 3 (2); distal myopathy 4 (2); distal myopathy Tateyama type (3); spinal muscular atrophy with progressive myoclonic epilepsy (1)
Evidence codes: IEA electronic annotation

Associated genes (2):
- ldb3.L (LIM domain binding 3 L homeolog): implicated via orthology, IEA based on LDB3 (Hsa)
- ldb3.S (LIM domain binding 3 S homeolog): implicated via orthology, IEA based on LDB3 (Hsa)

Further genes annotated to more specific terms (15):
- ano5.L (anoctamin 5 L homeolog)
- ano5.S (anoctamin 5 S homeolog)
- asah1.L (N-acylsphingosine amidohydrolase (acid ceramidase) 1 L homeolog)
- cav3.2.L (caveolin 3, gene 2 L homeolog)
- cav3.2.S (caveolin 3, gene 2 S homeolog)
- cav3.L (caveolin 3, gene 1 L homeolog)
- flnc.L (filamin C L homeolog)
- flnc.S (filamin C S homeolog)
- gne.L (glucosamine (UDP-N-acetyl)-2-epimerase/N-acetylmannosamine kinase L homeolog)
- gne.S (glucosamine (UDP-N-acetyl)-2-epimerase/N-acetylmannosamine kinase S homeolog)
- hnrnpa1.L (heterogeneous nuclear ribonucleoprotein A1 L homeolog)
- hnrnpa1.S (heterogeneous nuclear ribonucleoprotein A1 S homeolog)
- matr3.L (matrin 3 L homeolog)
- matr3.S (matrin 3 S homeolog)
- sqstm1.L (sequestosome 1 L homeolog)
